Organism: Homo sapiens
Source: MSigDB 2026.2.Hs, Human Phenotype Ontology

Members (16):
- AK2 (adenylate kinase 2)
- BCL11B (BCL11 transcription factor B)
- DCLRE1C (DNA cross-link repair 1C)
- IKZF2 (IKAROS family zinc finger 2)
- IRF4 (interferon regulatory factor 4)
- ITPR3 (inositol 1,4,5-trisphosphate receptor type 3)
- MAN2B2 (mannosidase alpha class 2B member 2)
- NHEJ1 (non-homologous end joining factor 1)
- PIK3R1 (phosphoinositide-3-kinase regulatory subunit 1)
- POLD1 (DNA polymerase delta 1, catalytic subunit)
- POLD3 (DNA polymerase delta 3, accessory subunit)
- PTCRA (pre T cell antigen receptor alpha)
- RAG1 (recombination activating 1)
- RAG2 (recombination activating 2)
- SASH3 (SAM and SH3 domain containing 3)
- SMARCAL1 (SNF2 related chromatin remodeling annealing helicase 1)

Gene list: HP_ABNORMAL_NAIVE_CD4_T_CELL_PROPORTION
Abnormal naive CD4+ T cell proportion. Abnormal increase or decrease of the naive CD4+ T cell subpopulation, commonly characterized as CD45RA+, CD45RO-, or CD27+, measured as percentage of total CD4+ T cells in the blood, compared to a reference range for a given sex and age-group. These cells are sometimes also characterized as CD62L+ and CCR7+. [PMID:22474485]
Exact source: HP:0410373
